# fisetin

Organism: Homo sapiens
Source: Harmonizome dataset CTD Gene-Chemical Interactions
Set type: chemical
Association: gene-chemical associations by manual literature curation
Measurement: association by literature curation

A 7-hydroxyflavonol with additional hydroxy groups at positions 3, 3' and 4'. (Chemical Entities of Biological Interest Ontology, CHEBI_42567)

Genes (47):
AFP, AR, BAK1, BAX, BCL2, BID, BIRC5, CASP3, CASP7, CASP8, CASP9, CAT, CCNB1, CD40, CDKN1A, COMT, CXCL8, DIO2, DNMT1, FASLG, GSR, HMOX1, IL13, IL1B, IL4,
IL5, IL6, KLK3, MAPK1, MAPK3, MPO, NFATC2, NFE2L2, NFKBIA, NOS2, NQO1, PARP1, RELA, SLC16A1, SREBF2, TNF, TP53, UGT1A1, UGT1A10, UGT1A7, UGT1A8, UGT1A9

Link: http://ctdbase.org/detail.go?type=chem&acc=C017875
